Organism: Rattus norvegicus
Source: Gene Ontology annotations
Aspect: biological process
Evidence codes: IDA direct assay; IEA electronic annotation; ISO sequence orthology; ISS sequence or structural similarity

Genes annotated directly (3):
- Cdkn2a (cyclin-dependent kinase inhibitor 2A): acts upstream of or within, ISO | involved in, ISO
- Sgta (small glutamine rich tetratricopeptide repeat co-chaperone alpha): involved in, ISS; ISO
- Svip (small VCP interacting protein): involved in, IDA (part of negative regulation of ERAD pathway) PMID:17000876

Genes annotated directly: involved in, ISO (10):
Rps7, Usp14, Hipk2, Trim39, Hfe, Psen2, Rpl5, Taf1, Rpl11, Qrich2

Genes annotated directly: involved in, IEA; ISO (6):
Kat2b Pml Prmt6 Psen1 Rpl23 Usp5

Genes annotated directly: acts upstream of or within, ISO (4):
Sufu, Anks1a, Wnt1, Pdcl3

Further genes annotated to more specific terms (44):
- Bag5 (BAG cochaperone 5)
- Bag6 (BAG cochaperone 6)
- Camlg (calcium modulating ligand)
- Cbx4 (chromobox 4)
- Ccar2 (cell cycle and apoptosis regulator 2)
- Clec16a (C-type lectin domain containing 16A)
- Csnk2a1 (casein kinase 2 alpha 1)
- Csnk2a2 (casein kinase 2 alpha 2)
- Csnk2b (casein kinase 2 beta)
- Ddrgk1 (DDRGK domain containing 1)
- Eif3h (eukaryotic translation initiation factor 3, subunit H)
- Fbxo32 (F-box protein 32)
- Fhit (fragile histidine triad diadenosine triphosphatase)
- Gipc1 (GIPC PDZ domain containing family, member 1)
- Hsp90ab1 (heat shock protein 90 alpha family class B member 1)
- Kat2a (lysine acetyltransferase 2A)
- Klhl40 (kelch-like family member 40)
- Map1a (microtubule-associated protein 1A)
- Mtm1 (myotubularin 1)
- N4bp1 (Nedd4 binding protein 1)
- Nop53 (NOP53 ribosome biogenesis factor)
- Ogt (O-linked N-acetylglucosamine (GlcNAc) transferase)
- Pabpn1l (PABPN1 like)
- Park7 (Parkinsonism associated deglycase)
- Pbk (PDZ binding kinase)
- Phf20l1 (PHD finger protein 20-like 1)
- Rgs19 (regulator of G-protein signaling 19)
- Rybp (RING1 and YY1 binding protein)
- Senp1 (SUMO specific peptidase 1)
- Shh (sonic hedgehog signaling molecule)
- Smarcc1 (SWI/SNF related BAF chromatin remodeling complex subunit C1)
- Stk33 (serine/threonine kinase 33)
- Styx (serine/threonine/tyrosine interacting protein)
- Taf9 (TATA-box binding protein associated factor 9)
- Tlk2 (tousled-like kinase 2)
- Tmem25 (transmembrane protein 25)
- Ttc36 (tetratricopeptide repeat domain 36)
- Ubxn1 (UBX domain protein 1)
- Uchl5 (ubiquitin C-terminal hydrolase L5)
- Usp26 (ubiquitin specific peptidase 26)
- Usp38 (ubiquitin specific peptidase 38)
- Usp7 (ubiquitin specific peptidase 7)
- Usp9x (ubiquitin specific peptidase 9, X-linked)
- Wac (WW domain containing adaptor with coiled-coil)

GO term: negative regulation of ubiquitin-dependent protein catabolic process
Any process that stops, prevents, or reduces the frequency, rate or extent of ubiquitin-dependent protein catabolic process.
Identifier: GO:2000059
Parent terms: is a negative regulation of protein catabolic process; is a regulation of ubiquitin-dependent protein catabolic process
Regulates: negatively regulates ubiquitin-dependent protein catabolic process
Child terms with annotated genes: negative regulation of proteasomal ubiquitin-dependent protein catabolic process (48)
